p21waf
Homo sapiens, Harmonizome dataset GeneRIF Biological Term Annotations

Set type: biological term
Association: gene-biological term associations from literature-supported statements describing functions of genes
Measurement: association by literature curation

Genes (10):
TP73 TGFB1 ANGPT2 DCN TP53 CDKN1A HIF1A PCBP2 PCBP1 ESR2
